Compound: PHA-665752
Species: Homo sapiens
Database: DGIdb

Targets (4):
- FGFR2 (fibroblast growth factor receptor 2): JAX-CKB
- KRAS (KRas proto-oncogene, GTPase): CIViC
- MET (MET proto-oncogene, receptor tyrosine kinase): inhibitor; DTC, GuideToPharmacology
- FGFR1 (fibroblast growth factor receptor 1): JAX-CKB
